Compound: PD090647
Species: Homo sapiens
Database: Probes & Drugs

Targets (6):
- DRD2 (dopamine receptor D2): cellular pActivity 7.33
- DRD3 (dopamine receptor D3): cellular pActivity 7.82
- HRH1 (histamine receptor H1): cellular pActivity 6.41
- DRD1 (dopamine receptor D1): cellular pActivity 6.69
- HRH3 (histamine receptor H3): cellular pActivity 10.38
- DRD5 (dopamine receptor D5): cellular pActivity 6.58
